# Depressive Syndrome

Organism: Homo sapiens
Source: DisGeNET, curated associations
Class: Mental or Behavioral Dysfunction

Associated genes (42):
- COMT (catechol-O-methyltransferase): score 0.31; PSYGENET; 1 papers
- MTHFR (methylenetetrahydrofolate reductase): score 0.31; CTD; 1 papers
- SLC6A4 (solute carrier family 6 member 4): score 0.31; CTD; 4 papers
- ADORA2A (adenosine A2a receptor): score 0.30; CTD; 1 papers
- ALB (albumin): score 0.30; CTD; 1 papers
- BDNF (brain derived neurotrophic factor): score 0.30; CTD; 2 papers
- CNR2 (cannabinoid receptor 2): score 0.30; CTD; 1 papers
- CRH (corticotropin releasing hormone): score 0.30; CTD; 2 papers
- CSF3 (colony stimulating factor 3): score 0.30; CTD; 1 papers
- DRD5 (dopamine receptor D5): score 0.30; CTD; 1 papers
- ACSL4 (acyl-CoA synthetase long chain family member 4): score 0.30; CTD; 1 papers
- FGF2 (fibroblast growth factor 2): score 0.30; CTD; 1 papers
- FGFR1 (fibroblast growth factor receptor 1): score 0.30; CTD; 1 papers
- FTH1 (ferritin heavy chain 1): score 0.30; CTD; 1 papers
- FTL (ferritin light chain): score 0.30; CTD; 1 papers
- GLO1 (glyoxalase I): score 0.30; CTD; 1 papers
- GNB1 (G protein subunit beta 1): score 0.30; CTD; 1 papers
- NR3C1 (nuclear receptor subfamily 3 group C member 1): score 0.30; CTD; 1 papers
- GSK3A (glycogen synthase kinase 3 alpha): score 0.30; CTD; 1 papers
- GSK3B (glycogen synthase kinase 3 beta): score 0.30; CTD; 2 papers
- HTR7 (5-hydroxytryptamine receptor 7): score 0.30; CTD; 1 papers
- IFNA2 (interferon alpha 2): score 0.30; CTD; 4 papers
- IL6 (interleukin 6): score 0.30; CTD; 1 papers
- KCNK2 (potassium two pore domain channel subfamily K member 2): score 0.30; CTD; 1 papers
- MIF (macrophage migration inhibitory factor): score 0.30; CTD; 1 papers
- NOS1 (nitric oxide synthase 1): score 0.30; CTD; 1 papers
- NPY (neuropeptide Y): score 0.30; CTD; 2 papers
- NPY1R (neuropeptide Y receptor Y1): score 0.30; CTD; 1 papers
- POMC (proopiomelanocortin): score 0.30; CTD; 1 papers
- PON1 (paraoxonase 1): score 0.30; CTD; 1 papers
- RELN (reelin): score 0.30; CTD; 1 papers
- PTGS2 (prostaglandin-endoperoxide synthase 2): score 0.30; CTD; 1 papers
- S100A10 (S100 calcium binding protein A10): score 0.30; CTD; 1 papers
- SELP (selectin P): score 0.30; CTD; 1 papers
- SNAP25 (synaptosome associated protein 25): score 0.30; CTD; 1 papers
- SOD1 (superoxide dismutase 1): score 0.30; CTD; 1 papers
- TG (thyroglobulin): score 0.30; CTD; 1 papers
- CADM1 (cell adhesion molecule 1): score 0.30; CTD; 1 papers
- DISC1 (DISC1 scaffold protein): score 0.30; CTD; 1 papers
- GHRL (ghrelin and obestatin prepropeptide): score 0.30; CTD; 1 papers
- DIXDC1 (DIX domain containing 1): score 0.30; CTD; 1 papers
- TPH2 (tryptophan hydroxylase 2): score 0.30; CTD; 1 papers

UMLS: C0086133
